Factor: Ncoa3 (nuclear receptor coactivator 3)
Species: Mus musculus
Database: ChIP-Atlas target genes
Method: ChIP-seq peaks within 1 kb of the transcription start site, averaged over public experiments; at most 1,000 genes are listed

Genes ranked by mean peak score (1000):
Pck1, Rbks, Babam2, Nfkbia, Snx29, Map3k6, Rcan1, Errfi1, Nr4a1, Ten1, Acox1, H1f7, Pim3, Eef2, Pdk4, Synpo2l, Slc4a4, Slc10a6, Bkgd, Klf15, Asmt, Trpm3, Apold1, Mapk14, Atp6v0a4,
Slc6a19, Slc35a4, Apbb3, Slc26a8, Pfdn4, Dusp1, Cyp24a1, G6pc1, Tmem135, Klf10, Adh6b, Proc, Fzd4, Pnrc1, Mbd1, Susd2, Lama3, Pomp, Ell2, Acadm, Tchhl1, Lclat1, Cfap65, Vdac1, Crem,
Them7, Stat3, Coq10b, Vamp8, Slc25a25, Acy3, Erich4, Isy1, Acy1, Slc2a9, Acnat2, Cltc, Ilrun, Tpt1, Upp2, Crocc, Cdkn1a, Rbm47, Fam117b, Chrdl2, Cdc37l1, Dao, Ndrg1, Ldlrad3, Pcyt2,
Glyctk, Tbcel, Gpcpd1, Tspan4, Grb7, Sardh, Ech1, Itpripl1, Sik1, Chdh, Sde2, Arsg, Cfb, Sgk1, Synpo, Cobll1, Rpl3l, Mt1, Nt5c2, Trappc9, AW549877, Gabarapl1, Galm, Hnrnpf, Gpt,
Phf5a, Aco2, U2surp, Hook2, Tle6, Trib2, Ilf3, Xylb, Trpv4, Cyp2d26, Ciart, Pipox, Hes6, Serpine1, E030018B13Rik, Osbpl6, Sorbs3, Vav3, Tssc4, Abcd3, B3gat2, Btg2, Cox20, Gimap6, Aadat,
Prdm5, Tspan9, Slc25a51, Gys2, Lck, Zfp36l1, Trabd2b, Cxcl1, Ces1d, Lims2, Def8, Tef, Trak1, Narf, Rapgef3, Usp2, Mt2, Tmem37, Nabp1, Nampt, Mcf2l, Ankrd65, Hspe1, Hspd1, Uspl1,
Nek7, Por, Tle1, Eprs1, 4833439L19Rik, Eci2, Ywhaz, Mov10, Atp2b1, Eci3, Ggt1, Bod1, Tle4, Hes1, Gde1, Rab11fip3, Ablim1, Tkfc, Spink1, Ifnar1, Fam169b, Nme1, Apobec3, Retreg1, Sord,
Camk2n1, Ctla2a, Atp5f1d, Wdfy2, Slc5a12, Rdh16, Pdxk, Cideb, Hgd, Glyat, Iyd, Msi2, Ccser2, Mmut, Cenpq, Mia2, Cndp2, Pfn3, Sh3tc1, Erf, Bhlhe40, Acaa2, Nfe2l2, Gm10509, Brwd1,
Hivep1, Skil, Entpd8, Spp2, Kmo, Xpnpep3, St13, Hspa8, Hacl1, Btd, Zyx, Lims1, Selenop, Thrap3, Slc7a9, Phyhd1, Id1, Fcho2, Myo18a, H4c3, Faah, Dnajb2, Cyth1, Map3k7cl, Dcaf11,
Adgrg1, Ak1, Oasl2, Ddx20, H4c18, Setx, Atosa, Acot12, Gadd45b, Egln2, Clmn, Mpp7, Ap3m1, Adk, Zmynd12, Ppcs, Pde8a, Atxn2l, Cep120, Galnt11, Proz, Irf2bp2, H4c17, Lamtor5, Slc3a2,
Ttc36, Nsun6, Arl5b, Rilp, Kdm3a, Xkr9, Sh3glb1, Frg2f1, Foxj3, Bsdc1, Eva1c, Ctla2b, Mesd, 2610528J11Rik, Klhdc7a, Vps29, Rad9b, Pcx, Gsta1, Cisd3, Cyp2e1, Eef1g, Txnip, Malt1, Qtman,
Nub1, Mical2, Lactb2, Arsa, Mansc4, Anks4b, Pdlim2, Cdk4, Ly6g2, Gnpnat1, Cth, Nfkbil1, Atp6v1g2, Ccnt2, Amacr, Tada1, Smad3, Pak1, Oplah, Zfp62, Igfbp1, Mob4, Glul, Avpi1, Nolc1,
Arhgap12, Dusp12, Sik3, Pafah1b2, Tomm20, Osbpl8, Rpl27, Qprt, Ces2h, Slc23a1, Tle3, Napa, Ccdc107, Sh3gl1, Tcf3, Cish, Ccny, Maz, Ptpa, Crat, Setd3, Ccnk, Faf1, Trmt2a, Ranbp1,
Cndp1, Klf3, Tnfaip3, Klf11, Ephx2, Efna1, Birc2, Ltbr, Polr2e, Nr1d2, Slx9, Atg10, Zcwpw1, Mepce, Tatdn2, Rabgef1, Cat, Inpp5a, Cnn3, Clic4, Ube2d3, Fcgr2b, Amt, Rps29, Usp36,
Slc67a1, Serf2, Hpd, Gcnt2, Vps26c, Mettl23, Herpud2, Clcn2, Amz2, Kcnj16, Rgs12, Pcbp2, Smcp, Ptp4a2, Pdk2, Dgat1, Cdkn2aip, Htra2, Polr2h, Ccnt1, Wipi1, Per3, Gorasp2, Tmcc3, Keg1,
Zbtb43, Ftcd, H4c8, Slain2, Tmbim6, Sptan1, Mef2a, F3, Ankrd11, Sspn, Dusp6, Rora, H4c4, Plekhf2, Tagap1, Ddit4, Alpl, Plekha7, Eapp, Dppa3, Nudt19, Rai14, Tspan14, Ahcy, Tie1,
Carm1, Ttc7b, Naa35, Herpud1, Nos1ap, Olfm3, Haao, Spred2, Zfp292, Polr2a, Usp32, Rras, Rbm25, Actr3, Itga1, Ddx50, Nrep, Sult1a1, Mapk6, Txndc11, Tgfbr2, Ptp4a1, Slco1a6, Got1, Hjurp,
A730008H23Rik, Rnf6, Ppdpf, H4c14, Cyp2j5, Calm3, Dot1l, Akap11, H4c9, Cep43, Serp1, Eif2a, Zfp36l2, Irgm2, Ap5z1, Palm, Esyt2, Nbeal2, Dhx8, Zhx3, Il15, Vars1, Treh, Nmrk1, D17H6S56E-5,
Fgfr4, Zfp983, Gosr2, Zfand5, Dnaja1, Phlpp1, Limk1, Zer1, Oasl1, Cox18, Brpf1, Spsb1, Ndufa5, Asb15, Cipc, Tomt, Lamtor1, Tesk2, Ly6f, Get4, Yif1b, Mrpl45, Dusp3, Mfsd8, Mlycd,
Guca2b, Rpia, Mgat1, Map4k2, Kifc3, Arih1, Tor1aip2, Tor1aip1, Tfrc, Kctd15, Fdxr, Csrnp1, Yars1, S100pbp, Hagh, Fahd1, Cdk13, Epb41, Rpl21, Gchfr, Mcl1, Smarcd2, Gstz1, Spsb3, Nubp2,
Atf4, Arhgef37, Snx3, Dnpep, Birc6, Kbtbd3, Aasdhppt, Xpo1, Folh1, Ifrd1, Add3, Pcmtd1, Rheb, Ppara, Cubn, Abtb1, Aldh4a1, Hspa4, Slc34a1, Cda, Nyap1, Golga5, Ca14, Hspa9, Ubxn6,
Gm20346, Sgms2, Pear1, Sec16a, Ralb, Tmem229b, Itgb1, Tinf2, Nostrin, Odad4, Fabp3, Cebpb, Cd63, Cyp4f13, Arf4, Usp1, Kcnj15, Hexim2, Syne4, Cryl1, Amotl2, Uap1, Sbf2, Adprh, Cirbp,
Tmem167b, Hibch, Sec24a, Gk, Midn, Hpn, Cdcp1, Ctnnb1, Myh9, Azin1, Fmo2, Tpm4, Pdhb, Hdgfl2, Eif4g1, Mlxipl, Mcur1, Acot11, Usp19, Tmem222, Clec14a, Hmgcs1, Eif2s1, Ccni, Atp6v1d,
2010109A12Rik, Gne, Nedd1, Dyrk1a, Cnot8, Tbc1d13, Dnajc16, Arfgap2, Sfxn2, Arl3, Tlk2, Ap1ar, Srxn1, Rps19, Fosl2, Ap5s1, Pkdrej, Ndel1, Anks3, Dnaaf8, Cluh, Tmem147, Ube2q1, Acox2, Zfp706,
Dynlt2a2, Dynlt2a3, Zfp335, Saysd1, Pafah2, Bmp2k, Rwdd3, Rusc2, Rpl27a, Phykpl, Arhgap31, Wsb1, Chka, Pgghg, Map3k21, Slc20a1, Rassf7, Iffo2, Pcyt1a, Ubald1, Stam, Ercc5, Actb, Med14, H4c11,
Jade1, Rmnd5a, Mtrex, Lekr1, Dhx29, Kmt2b, Mlf2, Acaa1a, Odc1, Ep400, Spen, Atxn7l3, Cct8, Ostf1, Lrp3, Sertad2, Snrpa, Dazap2, BC024978, Tmem41b, Slc25a32, Nr1d1, Dcaf13, Polg2, Ttpa,
Amdhd2, Shld2, Glud1, Lysmd4, Tor4a, Abhd11, Uqcc6, Abhd18, Ermardl2, Mrpl2, Klc4, Slc27a2, Naprt, Snd1, Slc1a4, Prkag2, BC004004, Tmem87a, Ganc, Gns, Tcte3, Acsl1, Top1, Cycs, Gga1,
Baz1b, Plscr4, Hoxd8, Slc5a11, Kmt2a, Dguok, Ermardl1, Picalm, Rrp8, Ilk, Ttr, Slc35e1, Ube2n, Stag1, Fxyd4, Ethe1, Qtgal, Pbld2, Hnrnph3, Gpsm1, Zbtb2, H4f16, Gpr37l1, Zc3h6, Rnase10,
Ndufv1, Aig1, Pla2g6, Dhrs3, Tbc1d14, Sepsecs, Tcn2, Irf2bpl, H4c2, Wwc2, Crebl2, Tstd1, Srp54c, Srp54b, Jarid2, Chordc1, Tbc1d10c, Rhbdf1, Ppp1ca, Mertk, Fam110c, Zfp219, Mmaa, Maff, Kifc1,
Aph1b, Uchl5, Ro60, Clptm1, Mief1, Garre1, Nr4a2, Hoxa5, Timm13, Ddost, Rnf103, Them4, Gipc2, Plekhg3, Pkig, Fos, Pex16, Pde4c, Susd6, Gsta13, Ggt5, Eif4b, Nedd9, Xiap, Ppp1cb,
Txnl4b, Dhx38, Gm5431, Atf3, Smg7, Raly, Ass1, Plekha8, Alad, Atxn2, Ube2f, Sptbn1, Rarg, Pdp2, Nudt9, Stxbp5l, Etnk1, Adipor2, Plscr3, Thap12, Pklr, Vmn2r4, Traf3ip2, Lrrc61, Hmgn1,
Ralgapa2, Adss, Rcc1, Cap1, Smndc1, Rarb, E4f1, Ddb1, Zfp672, Thumpd3, Rer1, Nfat5, Morn1, Pold4, Pip5k1c, Nop14, Grk4, Adrm1, Bacc1, Mob3a, Izumo4, Zfp575, Zfat, Tsga10, Pdap1,
Bud31, Acadl, Shb, Cdkn1b, Ccdc85c, Nuf2, Cers2, Ctdsp2, Anapc4, Fbxl3, Gls, Asph, Ubtd1, Ube2j2, Txlna, Tcf4, Ptma, Mms19, Exd1, Chp1, Arpc3, Nopchap1, Trim7, Srrm2, Spsb2,
Sdhb, Scaf11, Rnf13, Kpna3, Hbegf, Mob1b, Il11ra1, Hdhd3, Arpin, Dop1b, Rap2a, Nup153, Gbe1, Eif4a1, Cenpu, Camta1, Rnft1, Pkn2, Pip4p1, Maf, Aacs, Rmnd1, Dcph1, Kmt2c, Ppme1,
Hif1a, C2cd3, Akap1, Sik2, Sft2d2, Mtmr4, Orc4, Mtrf1l, Mbd5, Sema6b, Phb2, Mturn, Emg1, Rab22a, Sod3, Hdac1, Eps15, Mindy2, Aebp2, Slc5a8, H4c12, Tpmt, Nat2, Morc3, Klhl24,
Kdm1b, Ap1g1, Rdm1, Gpbp1, Zfp963, Rnf14, Phf13, Misp3, Zfp1, Tmem176b, Tmem176a, Snrpc, Mad2l2, Zfp64, Ugdh, Gnmt, Birc3, Pdilt, Trim41, Prob1, Eaf2, Cdh16, Agl, Tpst2, Eif4ebp3,
Xpc, Sh2d3c, Ntn4, Lsm3, Rabgap1l, Ankle1, Ntmt1, Abhd8, Vcl, Rbm39, Fhip1b, Rgs2, Pop7, Tlcd4, Entpd5, Ccdc68, Aspscr1, Ppp1r10, Mrps18b, Abat, Srd5a3, Plscr1, Phf7, Bap1, Cops4,
Pigm, Zfyve21, Gm33887, Socs2, Slc35d1, Sacm1l, Alkbh7, Phactr4, Get1, Otud7b, Glt28d2, Eif5a, Cfap20, Ppp1r15b, Mtch1, Hint3, Shmt2, Pex2, Gsr, Ddx5, Zpr1, Camk2d, Wfs1, Tmed2, Rnf115,
Polr3c, Ski, Pacsin2, Khdrbs1, Aaas, Rmdn1, Cdk11b, Ubac2, Gfod1, Cep95, Ip6k2, Nol8, Cenpp, Pnpla7, Mrpl41, Wdr81, Specc1, Nipsnap1, Gmeb2, Fgd4, Nr2f6, Aqp11, Abcf2, Lsm4, Asb1,
Unc5b, Tex2, Hnrnpd, Csnk1a1, Mapk8, Fkbp5, Ddx39b, Cstf3, Etf1, Rps27l, Grtp1, Dohh, Caprin1, Atp5mc3, Arrdc2, Mycbp, Ttc32, Pnkd, H3c15, H3c14, H2ac19, H2ac18, Lmbrd1, Med6, Erlin2
